Gene-disease associations from all sources, text mining included, DisGeNET
Organism: Homo sapiens
Each line gives the genes, then the name.

ATP1A3 -> Neurological decompensation
HMGB1 -> Neurological infection
NF2, IFNG, LZTR1, ACIN1 -> Neuroma, Acoustic, Bilateral
ACHE, GAD2, GFPT1 -> Neuromuscular Junction Diseases
SNAP25, TPI1, SETX -> Neuromuscular Manifestations
CTNNB1, ESR1, NF1 -> Neuromuscular hamartoma
EOS, PLA2G15, MARCHF1, ACSS2, ACCS -> Neuromuscular scoliosis
ERBB4 -> Neuromuscular toxicity
AQP4 -> Neuromyelitis optica attack
DNAJC5, PRPF6 -> Neuronal Ceroid Lipofuscinosis Type 4B
CTSD -> Neuronal Ceroid Lipofuscinosis, Congenital
TLX2, SPRY2, RET -> Neuronal Intestinal Dysplasia, Type B
AIP -> Neuronal choristoma
FLNA, TLX2, SPRY2 -> Neuronal intestinal pseudoobstruction
CMTX3 -> Neuronopathy, Distal Hereditary Motor, Type I
DCTN1 -> Neuronopathy, Distal Hereditary Motor, Type Viib
CAPN1 -> Neuropapillitis
SNAP25 -> Neuroparalysis
RORA, ZSCAN20, SNX8 -> Neuropathic pain
TDP1 -> Neuropathy in association with hereditary ataxia
SLC5A7 -> Neuropathy, Distal Hereditary Motor, Type VIIA
WNK1, KIF1A, SCN9A, RETREG1, SCN1A-AS1 -> Neuropathy, Hereditary Sensory And Autonomic, Type IIA
RETREG1 -> Neuropathy, Hereditary Sensory And Autonomic, Type IIB
CCT5 -> Neuropathy, Hereditary Sensory, with Spastic Paraplegia, Autosomal Recessive
TFG -> Neuropathy, hereditary motor and sensory, Okinawa type
HK1 -> Neuropathy, hereditary motor and sensory, Russe type
CRH, NDP -> Neuroretinitis
CSF2, LAMC2 -> Neurosyphilis, Asymptomatic
CSF2, LAMC2 -> Neurosyphilis, Symptomatic
ABCB1, TBC1D9 -> Neurothekeoma
SLC6A4, HTR1A, MAOA -> Neurotic personality
GDF1, CCL4, CCL4L2, CERS1, CCL4L1 -> Neurotic, stress-related and somatoform disorders
NOS1, P2RX3 -> Neurotmesis
IL4 -> Neurotoxoplasmosis
CALCA, S100A12 -> Neurovascular Disorder
MVD, CRLF1 -> Neurovascular conflict
SLC6A19 -> Neutral hyperaminoaciduria
STAT3 -> Neutropenia and hyperlymphocytosis with large granular lymphocytes
GFI1, CSF3R -> Neutropenia, Nonimmune Chronic Idiopathic, Adult
ELANE, TCIRG1, GFI1, SRP54 -> Neutropenia, Severe Congenital, Autosomal Dominant 1
